RARS2 (Homo sapiens): relations recorded in curated interaction databases

RARS2 interacts with AARS2 (BioGRID) [PMID 26186194, 34079125]; ANKRD55 (BioGRID) [PMID 31620119]; AQP3 (BioGRID) [PMID 33961781]; ARL8A (IntAct/BioGRID) [PMID 26186194, 28514442]; ATP12A (IntAct/BioGRID) [PMID 26186194, 28514442]; BCL2L14 (IntAct/BioGRID) [PMID 30833792]; BRD1 (BioGRID) [PMID 31753913]; BSG (BioGRID) [PMID 33961781]; CCNF (BioGRID) [PMID 36114006]; CELA3A (BioGRID) [PMID 33961781]; CFTR (IntAct) [PMID 36012204]; CLEC16A (BioGRID) [PMID 36538041]; CLN3 (BioGRID) [PMID 26186194]; CLPP (BioGRID) [PMID 32628020]; COMT (IntAct) [PMID 32814053]; COX8A (BioGRID) [PMID 34079125]; CPS1 (IntAct/BioGRID) [PMID 26186194, 28514442]; CUL3 (BioGRID) [PMID 35563538]; DDRGK1 (BioGRID) [PMID 32807901]; EDNRB (BioGRID) [PMID 33961781]; EGLN3 (BioGRID) [PMID 26972000]; EXD2 (BioGRID) [PMID 32877691]; FFAR1 (BioGRID) [PMID 33961781]; FHIP1B (IntAct) [PMID 34882091]; FLRT1 (BioGRID) [PMID 33961781].
RARS2 interacts with FPR1 (BioGRID) [PMID 33961781]; GATD3 (BioGRID) [PMID 32877691]; GFM2 (IntAct/BioGRID) [PMID 26186194, 28514442]; GLS (BioGRID) [PMID 26186194]; GML (BioGRID) [PMID 33961781]; GPBAR1 (BioGRID) [PMID 33961781]; GPR182 (BioGRID) [PMID 33961781]; GPR45 (BioGRID) [PMID 33961781]; GPR55 (BioGRID) [PMID 33961781]; HSPD1 (BioGRID) [PMID 33961781]; IL13RA2 (IntAct/BioGRID) [PMID 28514442, 33961781]; LPAR6 (BioGRID) [PMID 26186194]; MAGEA9 (BioGRID) [PMID 33961781]; MAGEA9B (BioGRID) [PMID 33961781]; MCCC1 (BioGRID) [PMID 26186194]; MCUR1 (BioGRID) [PMID 32877691]; MDH2 (BioGRID) [PMID 32877691]; MFSD4A (BioGRID) [PMID 33961781]; MGARP (BioGRID) [PMID 33961781]; MRPL58 (IntAct/BioGRID) [PMID 20186120, 32877691]; MTRF1L (BioGRID) [PMID 32877691]; NAAA (BioGRID) [PMID 33961781]; NPY2R (IntAct/BioGRID) [PMID 28514442, 33961781]; NSDHL (BioGRID) [PMID 26186194]; NT5C3A (IntAct/BioGRID) [PMID 30833792].
RARS2 interacts with NTRK1 (BioGRID) [PMID 25921289]; OGT (BioGRID) [PMID 32994395]; P2RY10 (BioGRID) [PMID 33961781]; P2RY6 (IntAct/BioGRID) [PMID 30833792]; P2RY8 (BioGRID) [PMID 33961781]; PCCA (IntAct/BioGRID) [PMID 26186194, 28514442]; PDHA1 (BioGRID) [PMID 34079125]; PDPR (IntAct/BioGRID) [PMID 26186194, 28514442]; PHLDA3 (IntAct/BioGRID) [PMID 17353931]; PITRM1 (IntAct/BioGRID) [PMID 26186194, 28514442]; PLXDC2 (BioGRID) [PMID 26186194]; POMK (IntAct/BioGRID) [PMID 32707033]; PREPL (BioGRID) [PMID 26186194]; PROKR1 (BioGRID) [PMID 33961781]; PTH2R (BioGRID) [PMID 33961781]; RHOA (BioGRID) [PMID 31871319]; RHOBTB2 (BioGRID) [PMID 31871319]; RHOF (BioGRID) [PMID 31871319]; RHOG (BioGRID) [PMID 31871319]; RHOH (BioGRID) [PMID 31871319]; RHOJ (BioGRID) [PMID 31871319]; S100A6 (BioGRID) [PMID 33961781]; SFTPA2 (BioGRID) [PMID 33961781]; SIRT4 (IntAct) [PMID 25525879]; SLC15A3 (IntAct/BioGRID) [PMID 30833792].
RARS2 interacts with SLC16A11 (IntAct) [PMID 28666119]; SLC18A2 (BioGRID) [PMID 33961781]; SLC1A1 (BioGRID) [PMID 33961781]; SLC2A1 (BioGRID) [PMID 33961781]; SNAI1 (BioGRID) [PMID 29331416]; SSBP1 (BioGRID) [PMID 32877691]; SYP (BioGRID) [PMID 33961781]; TGM2 (IntAct) [PMID 32814053]; TMEM150A (BioGRID) [PMID 33961781]; TMEM184A (BioGRID) [PMID 33961781]; TNFSF8 (BioGRID) [PMID 33961781]; TRAP1 (BioGRID) [PMID 34079125]; TRIM67 (BioGRID) [PMID 36215168]; TRMT10C (IntAct) [PMID 18984158]; TUFM (BioGRID) [PMID 32877691]; VIPR1 (BioGRID) [PMID 33961781]; YARS2 (BioGRID) [PMID 33961781]; ZRANB1 (BioGRID) [PMID 35944360].